GO term: copper ion transmembrane transport
Species: Gallus gallus
Database: Gene Ontology annotations
Description: The directed movement of copper cation across a membrane.
Identifier: GO:0035434
Synonyms: copper cation transmembrane transport; copper ion membrane transport
Parent terms: is a copper ion transport; is a monoatomic cation transmembrane transport
Child terms with annotated genes: plasma membrane copper ion transport (1); copper ion export (2)
Aspect: biological process
Evidence codes: IBA biological aspect of ancestor; IEA electronic annotation

Genes annotated directly (1):
- SLC31A1 (solute carrier family 31 member 1): involved in, IEA; IBA

Genes annotated directly: involved in, IEA (4):
SLC11A2 SLC31A2 SLC39A11 SLC46A3

Further genes annotated to more specific terms (2):
- ATP7B (ATPase copper transporting beta)
- ATP7A (ATPase, Cu++ transporting, alpha polypeptide)
